Relations of Homo sapiens H2BC26 in MSigDB transcription factor motif sets, through Pathway Commons

H2BC26 has its expression controlled by CREB1; HLF; NFIL3; POU2F1.